GO term: short-chain fatty acid transmembrane transporter activity
Species: Bos taurus
Database: Gene Ontology annotations
Description: Enables the transfer of short-chain fatty acids from one side of a membrane to the other. A short-chain fatty acid has an aliphatic tail containing fewer than 6 carbons.
Identifier: GO:0015636
Parent terms: is a fatty acid transmembrane transporter activity
Aspect: molecular function
Evidence codes: ISS sequence or structural similarity

Genes annotated directly (1):
- SLC22A9 (solute carrier family 22 (organic anion transporter), member 9): enables, ISS
